NCI-H2029
Homo sapiens, Harmonizome dataset COSMIC Cell Line Gene Mutation Profiles

disease: carcinoma; small cell lung cancer (lung primary) (Cell Line Ontology, CLO_0008040)

Set type: cell line
Association: gene-cell line associations by mutation of gene in cell line
Measurement: gene mutation by data aggregation

Genes (409):
EPHB1, POU4F3, CBL, GOLGA8IP, DDX60L, EP400, CRIPAK, MAPK8, C6, CROCC, RBBP6, NOS3, MMP20, ATP6V0A4, OTOG, MRTO4, RETREG1, GMPPA, FGD4, PPP1R12A, COL14A1, COBL, FAT4, SETD2, MUC12,
LARS2, NOL8, LCE1E, NDNF, KCNU1, TTLL10, SLC6A5, UROC1, CSMD3, NCOA2, ZNF670, SYT15, HNRNPD, COL18A1, PSMA3, PSD4, ZNF114, FAM135B, ERBB3, DST, XRN1, MUC4, DPP6, ACSS1, SERPINB4,
SHANK2, ALDH3B2, ANO3, HTR1A, KRTAP5-2, CAD, CEMIP2, PPA2, QSER1, TRIM3, MYO1D, NAV1, GADD45A, SYT16, ZNF12, POTEJ, SMPDL3A, SLC30A8, AQP1, USO1, CNGA2, VPS26B, TTN, CPD, DCAF8,
OR4A5, SKA1, E2F7, KANK4, ADAMTS18, DRD5, ATG2A, TRIM64B, PTCH1, GLI3, FLNA, SLFN5, MUC5AC, OSBPL1A, SHPRH, KNTC1, DHX34, ARHGAP20, FAT1, ARSD, XKR6, FRMPD4, ORMDL2, MYH8, CTNNA2,
MTUS2, PCDHB18P, NBEAL1, PATL1, KRT40, AKT2, CACNA1I, MC3R, STK11, DOP1B, TUBA1C, RIMS2, BIRC6, COL24A1, DNAJB12, MS4A12, AHR, L1TD1, KDR, ADGRL3, DGKB, EIF4EBP1, ZC3HAV1, BTG2, PLEKHA8,
CAPS, LAMC2, CLASP2, RPE, ABCC12, ZNF14, KCNC3, MFAP2, ETV5, ILDR1, TTC24, RPS6KC1, KMT2D, GIMAP2, ZAR1L, ANKRD40, KCNQ3, SPTBN5, EIF5B, TOX2, KLKB1, STARD8, P3H2, CHRDL2, CLXN,
SLC25A31, TIAM2, KRT81, MYO9A, BAAT, LY6G6C, NEXMIF, CIMIP2B, BOD1L1, BTNL3, ATF7IP, POLI, NRCAM, BIVM, CSMD1, PSG8, LETM2, IL2RB, RAB6B, SLC26A10P, TSPAN11, ALG13, WWOX, TSPAN6, PCDHGA7,
SCAI, GRM5, LRRC7, RIGI, ADGRV1, KDM6A, SLC7A4, FASTKD2, ARHGEF38, CDON, SNX16, PHF14, MAP4K4, TRIM46, SH3BP4, CD209, RRP15, LAMC3, RXFP1, WDR87, ZMYND8, TFF2, DSCAML1, CBFA2T2, LRRK2,
DTX3L, FGD6, BHLHE40, SUGP2, BICRAL, ANKRD27, SLC38A11, LRP1B, SPG11, N4BP2, KMT2C, TMCO4, TTC12, EPG5, OR4C46, FTO, LILRA5, MATN4, WASF2, DGKI, OR4N2, CELF4, ANXA10, RPUSD2, NLRP4,
RAB10, SSTR5, SORCS1, STRC, CACNA1C, EFNB3, PSEN2, PDZD2, LSM12, PHKA2, WNK2, GTF2H5, MOGS, ECM1, AGPAT4, LARS1, RSPH3, MUC5B, SEMA5B, BICD1, OSGEPL1, PPP1R13L, SYNE1, OR2H1, PHC1,
ANKHD1-EIF4EBP3, LCMT2, BUB3, LTBP1, SH2B3, MYH1, OR10G7, MAFB, ZNF792, ALDH4A1, PLPP1, SFI1, DNAH2, BSN, MACF1, FBP1, CEP55, MAN1A1, LRP10, CARD14, THSD7B, TET2, TMOD3, ZIM2, CHRD,
RTN4RL2, ANKRD36C, SLCO1C1, ADAM23, FAT3, KCNH5, TMEM169, PRR5, ZNF251, CIMIP4, SIK3, MMP27, SLC35C1, NDST4, TP53, VCP, PFAS, SNF8, OR8A1, AGAP7P, SRRM4, ARHGAP15, KCNA4, PPP1CA, PLAA,
NYAP2, PCDHA13, RRM1, POTEG, KCNE5, PEG3, HTATSF1, SELPLG, PDE6A, KAT6B, KLRC2, PSME4, POU4F2, ZHX3, KLHL42, NSMCE1, SLC14A2, FCSK, PALS2, OR52A4P, OSR2, H2AC4, MIPEP, GPD1L, ANKHD1,
DES, ZW10, DNAH1, GGT2P, SPATA17, ATP10B, ENTREP1, PTK6, RBM15, HNRNPUL2, FAM47B, TRIM24, ZNF541, EFS, PPIB, ARHGAP35, STOX1, PRDM9, WIPF2, EIF3A, OR5AS1, SEBOX, NEK10, HARS1, ZNF354B,
OR1E1, ZNF705A, ZFHX2, EXPH5, ACTRT1, DENND4B, CEP295, AKAP4, MAP2, MAGEE2, GPR149, ELL2, WNT1, OR4K2, IMPG2, CRB1, SOS2, ANO10, ZNF823, FLG, PRSS42P, BAG6, CDH10, DNAH10, C1QTNF2,
CALB1, APOB, COL12A1, RB1, HELT, BRDT, SPAM1, SESTD1, BRWD1, DNAJB11, RGN, ATP1A2, ADAMTS20, SIGLEC12, SAMD9L, OR1I1, DPP9, KIAA1671, VPS8, KRTAP5-6, ZNF808, SGF29, RYR2, RNFT1, ADGRG1,
UBR4, ATR, PRSS12, TRPM6, KCTD17, ERBB4, ACTL8, USP28, SYT3
